# Uimc1

Organism: Mus musculus
Source: miEAA, NPInter mature

microRNAs (6):
- mmu-miR-1224-5p
- mmu-miR-351-5p
- mmu-miR-544-5p
- mmu-miR-216a-5p
- mmu-miR-216b-5p
- mmu-miR-340-5p
